LIN54 (lin-54 DREAM MuvB core complex component)
Homo sapiens, DoRothEA, low-confidence levels D and E

Confidence scale: A (highest, curated) to E (lowest, predicted from motifs or co-expression)

Confidence E, positive mode of regulation (386):
ABCA13, ABCD3, ACACA, ACTR8, ADGRV1, AGBL2, AGXT2, AHR, AIFM2, ALG5, ANKRD17, ANLN, ANXA1, APAF1, AQP4, ARHGEF28, ARHGEF33, ARID1A, ARMC1, ASGR1, ATAD1, ATAD5, ATF7IP, ATF7IP2, ATP10D,
ATP6AP2, AXIN2, B3GALT5, BASP1, BEND7, BMX, BORA, BRD7, BTBD10, C1QTNF7, C6orf47, C9orf57, CACNB2, CANT1, CATSPERZ, CCDC125, CCDC88A, CCL28, CCNY, CCR9, CDK5RAP1, CDS2, CDYL, CFAP298, CHD2,
CHD7, CHD9, CHRNA7, CLEC12A, CLEC1B, CLLU1, CMTR1, CNOT10, CNTNAP3B, CNTROB, COMMD8, COX5B, CPXCR1, CSPP1, CTSG, CUBN, CXCL3, DAAM1, DAZ2, DAZ4, DCAF8L2, DCTN2, DDX3X, DDX3Y, DDX42,
DEPDC1, DIAPH3, DICER1, DIO2, DLGAP3, DLGAP5, DMAP1, DMD, DNAAF3, DNAI4, DNAJB4, DNAJC14, DSG1, DST, DTNA, DUSP16, DYRK1A, EBLN1, EEA1, EIF4ENIF1, EIF4G3, ENTREP1, EPCAM, ERC1, ERICH1,
EVI5, EYA2, F2RL2, FAM110B, FAM13C, FAR2, FBP1, FERMT1, FLT1, FRMD5, FUT4, GABRA5, GABRR1, GARIN5B, GATA4, GMFG, GNAT3, GNL2, GOLGA5, GPR176, GSG1, GZF1, HBD, HDAC9, HEATR6,
HELZ, HIGD1C, HMG20B, HMGCR, HMGCS1, HNRNPD, HNRNPF, HOXB6, HOXC10, HTN1, HTN3, HTR1D, HUWE1, IBSP, ICAM3, IGFL3, IKZF4, IPO5, IQSEC2, IRAG1, JAK1, JUP, KAZN, KCNH5, KIAA1143,
KIDINS220, KIF15, KIF21A, KLC4, KLRF1, KLRF2, KRT3, KTI12, LARP4, LCP1, LDAH, LIMCH1, LINC02881, LIPF, LONP2, LPCAT3, LPO, LRFN5, LRIG1, LRRC32, MACF1, MAJIN, MAP3K9, MAP4K5, MAPK6,
MAPRE2, MARF1, MBIP, MBTPS2, MEP1A, MID1, MINDY2, MIS18BP1, MPDZ, MPHOSPH8, MRTFA, MSH2, MTERF1, MTHFD2L, MTHFR, MTMR6, MTPAP, MTX3, MUCL1, MYH9, MYL12B, MYO6, MZT1, NBAS, NBEA,
NBPF3, NCOA4, NDST2, NDUFAF7, NEDD4L, NEIL2, NELL1, NEMF, NETO2, NEU3, NFKBIA, NLRP10, NME4, NUMA1, NUTM2F, NUTM2G, OGDH, OLR1, OR10A6, OR13A1, OR2B2, OR2J2, OR4D11, OR4K5, OR51B6,
OR52K2, OR52N5, OR5B17, OR5L1, OR5M11, OR5M9, OR6C2, OR6C74, ORC1, OSBP2, OSGIN1, OTOA, OXGR1, P2RY10, P4HA1, PARD3, PARVB, PBDC1, PCSK2, PDE4D, PDE8A, PDGFB, PFKM, PHF3, PIGT,
PIK3AP1, PIK3IP1, PIP4K2A, PIWIL4, PLA2G6, PLCB1, PLXDC2, POC1B, POC1B-GALNT4, POLK, PPARG, PPHLN1, PPP1R9A, PRDM14, PRLR, PRMT8, PSD3, PSMF1, PTPRO, PUM3, RAB8B, RAD1, RAMP2, RASSF2, RB1,
RBBP9, RBFOX1, RDH11, RGPD1, RHD, RIC1, RIC8A, RIPOR2, ROBO1, ROR2, RPL18, RPS24, RPS27A, RPS4Y1, RSBN1L, RTTN, RUNDC3B, RUNX1, SAMSN1, SDC4, SERPINB2, SERPINB6, SERPINB9, SGIP1, SH3KBP1,
SIGLEC10, SIPA1L1, SIRPA, SLC12A1, SLC22A10, SLC25A26, SLC28A3, SLC2A13, SLC38A9, SLC44A2, SLC44A3, SLC5A12, SLC6A4, SLF1, SMCO3, SMIM12, SMIM8, SMN2, SMOX, SMUG1, SPATA7, SPEF2, SPIRE1, SPTB, SRPK1,
SRSF11, STRC, SULF2, SUZ12, SYNE2, TADA2A, TAOK1, TAS2R30, TBC1D22B, THEMIS2, THUMPD1, TMCO2, TMED10, TMEM128, TMEM156, TMEM247, TMEM26, TMEM260, TMEM266, TMPRSS6, TNFSF11, TPTE2, TRIM34, TRIM37, TRIM55,
TRIM66, TRPM1, TRPM2, TSC22D1, TTC32, TTC9B, TYK2, UBE3A, UBFD1, UCP3, UEVLD, UGT2A1, UGT2A2, UGT2A3, UGT2B11, UGT2B28, UNC119, UNC13C, USP11, USP47, USP48, VPS35, WBP2NL, WRAP73, WSB1,
WWP2, XPO1, ZEB1, ZG16, ZMYM2, ZNF181, ZNF280D, ZNF317, ZNF507, ZNF653, ZSCAN29
